pas-4
Caenorhabditis elegans, WormEnrichr library PPI Hubs BioGRID 2018

Set type: interaction partners of the named gene

Genes (19):
- nsf-1 (Vesicle-fusing ATPase)
- C56C10.7 (putative trafficking protein particle complex subunit 13 homolog)
- haps-1 (Essential protein Yae1 N-terminal domain-containing protein)
- thum-1 (THUMP domain-containing protein)
- rpt-4 (putative 26S proteasome regulatory subunit 10B)
- kel-8 (BACK domain-containing protein;BTB domain-containing protein;Kelch-like protein 8)
- pal-1 (Homeobox protein pal-1)
- pas-4 (Proteasome subunit alpha type-7)
- lev-11 (Levamisole resistant protein 11;Tropomyosin;Tropomyosin isoforms a/b/d/f;Tropomyosin isoforms c/e)
- dnc-2 (putative dynactin subunit 2)
- pas-5 (Proteasome subunit alpha type-5)
- zen-4 (Kinesin-like protein)
- arl-13 (ADP-ribosylation factor-like protein 13B)
- nhr-6 (Nuclear hormone receptor family member nhr-6)
- adr-1 (A-to-I RNA editing regulator adr-1)
- F36G3.1 (uncharacterized protein)
- F39H12.1 (Pericentrin)
- hmgr-1 (3-hydroxy-3-methylglutaryl coenzyme A reductase)
- pas-2 (Proteasome subunit alpha type-2)
